# NXF1-NXT1 export pathway

Organism: Rattus norvegicus
Source: Rat Genome Database Pathway Ontology annotations
Evidence codes: ISO sequence orthology

The NXF1-NXT export pathway is involved in the trafficking of bulk mRNA. It is dependent upon the TREX/THO complex for receptor recruitment to the cargo.

Genes annotated directly (13):
- Alyref (Aly/REF export factor): ISO PMID:22178508
- Ddx19b (DEAD-box helicase 19B): ISO PMID:23583578
- Ddx39b (DExD-box helicase 39B): ISO PMID:22178508
- Gle1 (GLE1 RNA export mediator): ISO PMID:23583578
- Nup214 (nucleoporin 214): ISO PMID:23583578
- Nxf1 (nuclear RNA export factor 1): ISO PMID:23583578
- Nxt1 (nuclear transport factor 2-like export factor 1): ISO PMID:23583578
- Sarnp (SAP domain containing ribonucleoprotein): ISO PMID:22178508
- Thoc1 (THO complex subunit 1): ISO PMID:22178508
- Thoc2 (THO complex subunit 2): ISO PMID:22178508
- Thoc5 (THO complex subunit 5): ISO PMID:22178508
- Thoc6 (THO complex subunit 6): ISO PMID:22178508
- Thoc7 (THO complex subunit 7): ISO PMID:22178508

Identifier: PW:0001625
Parent terms: is a mRNA nuclear export pathway
